Organism: Xenopus tropicalis
Source: Gene Ontology annotations
Aspect: molecular function
Evidence codes: IEA electronic annotation

Genes annotated directly (1):
- cdkal1 (CDK5 regulatory subunit associated protein 1-like 1): enables, IEA

GO term: tRNA (N(6)-L-threonylcarbamoyladenosine(37)-C(2))-methylthiotransferase activity
Catalysis of the reaction: N(6)-L-threonylcarbamoyladenosine(37) in tRNA + [sulfur carrier]-SH + AH2 + 2 S-adenosyl-L-methionine = 2-methylsulfanyl-N(6)-L-threonylcarbamoyladenosine(37) in tRNA + [sulfur carrier]-H + 5'-deoxyadenosine + L-methionine + A + S-adenosyl-L-homocysteine + 2 H+.
Identifier: GO:0035598
Synonyms: N6-threonylcarbomyladenosine methylthiotransferase activity; t6A methylthiotransferase activity
Parent terms: is a methylthiotransferase activity; is a catalytic activity, acting on a tRNA
